Transcription factor: Zfp618 (zinc finger protein 618)
Species: Mus musculus
Database: DoRothEA, low-confidence levels D and E
Confidence scale: A (highest, curated) to E (lowest, predicted from motifs or co-expression)

Confidence E, positive mode of regulation (516):
1700003E16Rik, 6430571L13Rik, 6820408C15Rik, Aadat, Abca2, Abhd10, Accs, Ace, Acox2, Adam22, Adgra2, Adgra3, Afap1l2, Ago1, Agrn, Ajuba, Alms1, Amot, Amt, Angpt1, Ank1, Ankfy1, Ankmy2, Ankrd6, Anks6,
Anxa4, Apba1, Arhgap12, Arhgap25, Arhgap28, Arhgap29, Arhgap33, Arhgef11, Arhgef17, Arhgef40, Arhgef6, Arhgef9, Armcx2, Armcx4, Armcx6, Arvcf, Asap2, Asb1, Asb9, Asic1, Atf7ip, Atxn1, Atxn7l1, Azin2, B3galnt1,
B3galt2, B3gnt9, Bahcc1, BC034090, Bicral, Bnc2, Boc, Bptf, Bscl2, Cabin1, Cacna1d, Cacnb3, Calhm5, Camk2g, Capn5, Caprin2, Caps2, Cbfa2t2, Cc2d2a, Ccdc170, Ccdc171, Ccdc191, Ccdc74a, Ccdc8, Cd248,
Cd47, Cd83, Cdca7l, Cdk15, Cdk20, Cdk6, Cdon, Celsr2, Cep164, Cep78, Cfap418, Chd3, Cit, Clasp2, Clcn2, Cmklr1, Cnnm3, Cnpy3, Cnpy4, Cntln, Col5a1, Crmp1, Crocc, Csrnp3, Ctps2,
Cubn, Cul7, Cul9, Cxcl12, Cyb5rl, Cyp4v3, D630003M21Rik, Dagla, Dbh, Dbp, Dclk2, Dennd2b, Dennd6b, Dffb, Dglucy, Dixdc1, Dlec1, Dlg3, Dmap1, Dnaaf9, Dnmt3a, Dnmt3b, Dnmt3c, Dock1, Dock10,
Drosha, Drp2, Dtx3, Dvl2, Dzank1, Dzip3, Eda, Ednra, Eeig2, Efhc1, Efs, Ehmt2, Eif2s1, Emc10, Enc1, Epb41l1, Epb41l2, Erlin2, Esr1, Etfbkmt, Etv1, Evc, Exoc3l4, Exoc7, Exog,
Fam110a, Fam117a, Fam120c, Fam13c, Fam168a, Fam171a1, Fam78b, Fam90a1a, Fam90a1b, Fancc, Fat4, Fbln7, Fbxl22, Fchsd1, Fcsk, Fermt1, Fgd1, Fgfr4, Fkbp9, Flnb, Flrt2, Foxred2, Foxs1, Frem1, Frk,
Frmd4a, Frmd6, Fscn1, Fut10, Fut8, Fzd1, Fzd2, Gal3st4, Galm, Galt, Garnl3, Ggcx, Ghdc, Glcci1, Glce, Glg1, Gli2, Gli3, Glt8d2, Gpld1, Gpr161, Gucy1a1, Haao, Hacd4, Haus5,
Hcn3, Hemk1, Herc6, Hfe, Hhipl1, Hltf, Hmgn3, Hvcn1, Iffo1, Ifit2, Ift140, Ift172, Ift27, Il16, Il17rd, Il17re, Iqck, Iqsec1, Irak1bp1, Itfg2, Itgal, Itgb7, Kat6b, Kcnc4, Kcne3,
Kctd7, Kdm2b, Kdm4a, Khdc1a, Khdc1b, Khdc1c, Kirrel1, Klhl14, Klhl32, Klhl33, Ky, Lasp1, Lbhd1, Ldoc1, Lima1, Limd1, Lingo1, Llgl1, Lmo7, Lrp5, Lrp6, Lrrc17, Lsp1, Magee1, Maml3,
Mamstr, Man1c1, Manba, Map4k2, Mapk10, Mapkbp1, Marveld1, Mast3, Mboat1, Med22, Mef2c, Megf8, Mest, Metap1d, Mical3, Mindy1, Mipol1, Mks1, Mrc2, Mta3, Mtarc1, Mtbp, Mtcl2, Mthfd2, Mvb12b,
Mx1, Mx2, Myh10, Nab1, Nap1l3, Nav3, Ndrg3, Neo1, Nfix, Nfyc, Nhlrc3, Nhlrc4, Nicn1, Nid2, Notch2, Nr3c2, Nrip2, Nsd1, Nthl1, Nudt6, Numa1, Nynrin, Oaz2, Obsl1, Ogg1,
Olfml1, Olfml2b, Oprl1, Osbpl7, Osgepl1, P2rx7, Parp10, Parp8, Paxip1, Pbx2, Pcdh18, Pcdhga6, Pced1b, Pcnx2, Pcnx4, Pcyox1l, Pfkm, Phc1, Phc2, Phldb1, Pias3, Pip4k2b, Pja1, Pla2r1, Pld4,
Plekha6, Plekhg3, Plppr4, Plxna3, Plxnc1, Plxnd1, Pnkd, Pnma8a, Poglut3, Polr3b, Ppip5k2, Ppm1h, Prdm16, Prdm5, Prdm6, Prickle1, Prmt2, Prmt7, Prr12, Prrg3, Prtg, Ptch1, Ptch2, Ptk7, Ptprn2,
Pyroxd2, Qdpr, Qprt, Rab36, Rab7b, Rab9b, Rad51d, Rad54b, Rai1, Ralgps1, Ramp2, Rapgef2, Rarg, Rbfox2, Rbl1, Rbm43, Rbm4b, Rfx7, Rgs3, Rnft2, Robo1, Rtp4, Runx1t1, Sall2, Samd12,
Samd9l, Sardh, Sarm1, Saxo6, Scn8a, Sdc4, Sema3d, Sema4f, Sema5b, Sema6d, Septin8, Sesn3, Slc12a9, Slc16a2, Slc23a2, Slc24a1, Slc27a3, Slc2a10, Slc35e3, Slc45a3, Slc46a1, Slf2, Slfn1, Slfn2, Slfn3,
Slfn4, Slit2, Smarca2, Smarcal1, Smo, Snph, Snx19, Sox6, Spon2, Sptan1, Sptbn5, Stim2, Stimate, Stk32a, Stmn3, Stox2, Sufu, Sult3a1, Sult3a2, Sult5a1, Suox, Susd2, Syne1, Sytl2, Tab1,
Tars2, Tbc1d9b, Tcf19, Tcf7l2, Tesk2, Tet1, Thra, Tk2, Tlr3, Tlr5, Tmco4, Tmem119, Tmem131l, Tmem132e, Tmem144, Tmem14a, Tmem218, Tmem39a, Tmem9, Tmem94, Tmem98, Tnfrsf14, Tnfrsf19, Tnrc18, Tnrc6c,
Tns3, Tpcn1, Traip, Tram1l1, Trank1, Trdmt1, Tril, Trim3, Trim45, Tro, Tsc2, Tspan9, Tspoap1, Ttc28, Ttc3, Ttc5, Ttc8, Ttll1, Tub, Uba7, Ubald2, Ubtf, Unc119, Unc5c, Unk,
Vash1, Vav2, Vopp1, Vsig10, Vstm4, Vstm5, Vwa7, Wdr17, Wwp2, Xaf1, Xxylt1, Xylt2, Zbtb12, Zbtb14, Zbtb22, Zbtb40, Zc2hc1a, Zc3h12b, Zc3hav1l, Zc4h2, Zdhhc15, Zeb2, Zfp182, Zfp236, Zfp280d,
Zfp362, Zfp41, Zfp423, Zfp445, Zfp462, Zfp488, Zfp521, Zfp532, Zfp575, Zfp64, Zfp641, Zfp78, Zfp827, Zmym3, Zmynd15, Zswim5
